Organism: Gallus gallus
Source: miEAA, miRBase Seed family mature

microRNAs (1):
gga-miR-12254-3p

microRNA set: AACAUCC
